Organism: Mus musculus
Source: Gene Ontology annotations
Aspect: biological process
Evidence codes: IEA electronic annotation; IMP mutant phenotype; ISO sequence orthology

Genes annotated directly (3):
- Dlst (dihydrolipoamide S-succinyltransferase): involved in, IMP (part of tricarboxylic acid cycle) PMID:19660549
- Ogdh (oxoglutarate (alpha-ketoglutarate) dehydrogenase (lipoamide)): involved in, IMP (part of tricarboxylic acid cycle) PMID:22169199
- Dld (dihydrolipoamide dehydrogenase): involved in, IEA; ISO

GO term: 2-oxoglutarate decarboxylation to succinyl-CoA
The chemical reactions and pathways resulting in the formation of succinyl-CoA from 2-oxoglutarate.  In most organisms, this pathway is part of the TCA cycle and comprises a series of three reactions carried out by a multisubunit complex called the '2-oxoglutarate dehydrogenase complex', even though 2-oxoglutarate dehydrogenase activity describes only one of those reactions. The combination of the three reactions can be summarized as: 2-oxoglutarate + coenzyme A + NAD+ -> succinyl-CoA + CO2 + NADH.
Identifier: GO:0120551
Synonyms: 2-ketoglutarate dehydrogenase system; 2-oxoglutarate dehydrogenase system; 2alpha-ketoglutarate dehydrogenase system
Parent terms: is a 2-oxoglutarate metabolic process; is a succinyl-CoA biosynthetic process; part of tricarboxylic acid cycle
